Set: pkm
Species: Homo sapiens
Database: Harmonizome dataset GeneRIF Biological Term Annotations
Description: pyruvate kinase, muscle. This gene encodes a protein involved in glycolysis. The encoded protein is a pyruvate kinase that catalyzes the transfer of a phosphoryl group from phosphoenolpyruvate to ADP, generating ATP and pyruvate. This protein has been shown to interact with thyroid hormone and may mediate cellular metabolic effects induced by thyroid hormones. This protein has been found to bind Opa protein, a bacterial outer membrane protein involved in gonococcal adherence to and invasion of human cells, suggesting a role of this protein in bacterial pathogenesis. Several alternatively spliced transcript variants encoding a few distinct isoforms have been reported. [provided by RefSeq, May 2011] (NCBI Entrez Gene Database, 5315)
Set type: biological term
Association: gene-biological term associations from literature-supported statements describing functions of genes
Measurement: association by literature curation

Genes (4):
MIR137, ZBTB7A, PKM, MIR340
